CENPB (centromere protein B)
Homo sapiens, ChEA3 tissue library, retina

Content: genes co-expressed with the factor in samples of this tissue

Co-expressed genes (300):
APEX2, RPS6KA4, FPGS, UNC45A, TSPO, BCL2L12, SYDE1, DDX54, AGPAT2, NELFB, SLC2A4RG, MBD3, CCDC61, TRIP6, TMEM250, CCDC102A, GMEB2, TSPAN4, GIPC1, NCLN, STX10, RAB34, DECR2, ICAM3, SIRT6,
GRWD1, IFRD2, TRADD, SLC10A3, MAP3K11, ABHD17A, TALDO1, PES1, TSSK6, SLC52A2, BCAT2, PLEKHF1, MPG, SLC35B2, MRM1, HMG20B, LMF2, PACSIN3, PSMB8, MRPL12, TOR4A, OGFR, UROD, TRABD, BORCS8-MEF2B,
ADISSP, IKBKG, JOSD2, HGH1, ARPC4, TST, RITA1, APRT, RPLP1, YIF1B, PTBP1, POLR2E, ZNF668, DYNC2I2, GPX1, MCIDAS, HPS6, AP2S1, UNC93B1, MRPL4, EPHB4, MRPS12, ARHGEF1, AP5B1, GNB2,
TRAF7, GALE, RGS19, ACSF2, UBL4A, ARFGAP1, NACC1, CTU1, ZGPAT, ITPA, B9D2, TMEM187, ZNF837, BRI3, GFUS, PSMB10, COASY, PSMA7, PPP4C, SEC13, CTB-50L17.10, EMD, TSEN34, WDR46, YDJC,
TUBGCP2, SLC39A1, SLC35A2, SH3GL1, POLR2L, KIF1C, ABHD16B, POLD2, CYFIP1, CSNK1G2, EIF6, ECHS1, ADAT3, FADD, TBL3, NTMT1, TOMM34, TSR3, ARPC1B, CD151, GFER, TWF2, RFXANK, PLEKHH3, FAM174C,
PLOD3, SLC25A39, QPCTL, CAPN1, RCC1L, IRAK1, CIB1, HOMER3, MVB12A, TMEM102, SCO2, CTU2, PIGQ, RPS2, ELOVL1, ADRM1, PPAN, FDX2, MYDGF, RBM42, RPUSD1, SIX5, MSN, PRELID1, TELO2,
POLDIP2, DNASE1L1, TMCO4, RAB5IF, COA4, TLCD1, HSPB1, TRIM28, CBR1, BRMS1, HGS, PLIN3, TP53I13, PPP1R14B, ELMO3, SURF4, CAPN15, RAB32, FZR1, MRPS24, TBC1D9B, ZNF579, PRPF31, BABAM1, BCAP31,
C19orf48P, PHB1, NUBP2, GALK1, TMEM161A, COMMD5, KIAA2013, BCKDK, RABL6, TEN1, INO80E, TIMM13, ZNF282, GGN, LZTS2, DGKQ, TNIP2, MVP, SLC16A3, MRPL23, TNFRSF1A, RUVBL2, CEBPB, S100A16, CHMP1A,
U2AF2, SZRD1, PARP3, RP11-680G24.4, MAPK12, POLRMT, WDR18, TUBB6, PTPA, PPM1F, NOC4L, MGAT4B, FBXW5, PDF, NMRAL1, AKT1S1, GMPPB, SLC25A10, DAPK3, FBXL8, BCAR1, SNAPC2, SPR, STX4, CMC4,
INPPL1, MEPCE, NADK, GSDMD, MRPL28, SMARCD2, PPIF, RAVER1, KCNJ5-AS1, RRP1, METTL26, ZNF628, IPO4, ARPC1A, CANT1, SHKBP1, THAP4, DDA1, ARHGDIA, CHST14, PLS3, TPRA1, COMT, NOL12, ARHGEF18,
MRPL17, NIBAN2, CDKN2A, NANS, SIRT7, CISD3, TMED1, SAE1, RIC8A, PPP1CA, DHX37, CCDC137, MBOAT7, LIME1, SERPINB6, APMAP, RNPEPL1, ADAM15, C19orf47, PIEZO1, B3GNT9, SIPA1, VPS9D1, LSM4, MID1IP1,
DDX28, RAB43, HSPBP1, FASTK, TRPC4AP, ILK, PSMC3, XYLT2, SENP3, AXIN1, FAH, NAGS, PRR22, SPATA2L, AKT1, NAA10, METRN, MCAT, SLC39A13, MED22, POFUT1, SNRPB, CMTM7, PNKP, SEPTIN9
